Organism: Mus musculus
Source: MSigDB 2026.2.Mm, Mammalian Phenotype Ontology

Members (51):
- Acp2 (acid phosphatase 2, lysosomal)
- Alpl (alkaline phosphatase, liver/bone/kidney)
- Ano6 (anoctamin 6)
- Atp6v1h (ATPase, H+ transporting, lysosomal V1 subunit H)
- Ccp110 (centriolar coiled coil protein 110)
- Cdk10 (cyclin dependent kinase 10)
- Cebpb (CCAAT/enhancer binding protein beta)
- Chuk (conserved helix-loop-helix ubiquitous kinase)
- Cilk1 (ciliogenesis associated kinase 1)
- Clec11a (C-type lectin domain family 11, member a)
- Col11a1 (collagen, type XI, alpha 1)
- Col12a1 (collagen, type XII, alpha 1)
- Col1a1 (collagen, type I, alpha 1)
- Creb3l1 (cAMP responsive element binding protein 3-like 1)
- Csf1 (colony stimulating factor 1 (macrophage))
- Csf1r (colony stimulating factor 1 receptor)
- Cyp27b1 (cytochrome P450, family 27, subfamily b, polypeptide 1)
- Dlx5 (distal-less homeobox 5)
- Dmp1 (dentin matrix protein 1)
- Drg2 (developmentally regulated GTP binding protein 2)
- Dyrk2 (dual-specificity tyrosine phosphorylation regulated kinase 2)
- Ebf1 (early B cell factor 1)
- Eif2ak3 (eukaryotic translation initiation factor 2 alpha kinase 3)
- Esr1 (estrogen receptor 1 (alpha))
- Flnb (filamin, beta)
- Fzd9 (frizzled class receptor 9)
- Hspg2 (perlecan (heparan sulfate proteoglycan 2))
- Id4 (inhibitor of DNA binding 4)
- Ifitm5 (interferon induced transmembrane protein 5)
- Ifngr1 (interferon gamma receptor 1)
- Isg15 (ISG15 ubiquitin-like modifier)
- Itgb2 (integrin beta 2)
- Kdm6b (KDM1 lysine (K)-specific demethylase 6B)
- Lmna (lamin A)
- Lrp5 (low density lipoprotein receptor-related protein 5)
- Mbtps2 (membrane-bound transcription factor peptidase, site 2)
- Mir140 (microRNA 140)
- Mtnr1a (melatonin receptor 1A)
- Naca (nascent polypeptide-associated complex alpha polypeptide)
- Pax8 (paired box 8)
- Pex2 (peroxisomal biogenesis factor 2)
- Pex7 (peroxisomal biogenesis factor 7)
- Pgap4 (post-GPI attachment to proteins GalNAc transferase 4)
- Phex (phosphate regulating endopeptidase homolog, X-linked)
- Plekhm1 (pleckstrin homology and RUN domain containing M1)
- Ppib (peptidylprolyl isomerase B)
- Prtg (protogenin)
- Slc13a4 (solute carrier family 13 (sodium/sulfate symporters), member 4)
- Slc7a7 (solute carrier family 7 (cationic amino acid transporter, y+ system), member 7)
- Tnni2 (troponin I, skeletal, fast 2)
- Wdr11 (WD repeat domain 11)

Set: MP_DECREASED_BONE_MINERALIZATION
decrease in the rate at which minerals are deposited into bone
Exact source: MP:0020137
